# Fam120c

Organism: Mus musculus
Source: miEAA, miRTarBase mature

microRNAs (3):
mmu-miR-15a-5p, mmu-miR-17-5p, mmu-miR-758-3p
